# Z4(WBbt:0004574)

Organism: Caenorhabditis elegans
Source: WormEnrichr library Anatomic Associations WormBase 2018
Set type: genes associated with an anatomical structure

Genes (42):
catp-6, ceh-8, cgef-1, ckb-3, cki-1, daf-12, dgn-1, dsh-2, ect-2, egl-27, egl-43, F52D2.7, gem-1, gem-4, gon-14, hlh-2, hnd-1, inx-14, inx-21, inx-22, inx-8, inx-9, K03B8.8, lin-26, mcm-4,
mdf-1, mig-2, mig-38, mig-5, mig-6, mir-237, mir-84, mnp-1, nhr-111, nhr-25, pes-1, pix-1, R11A5.3, sdz-1, swt-3, tag-77, wdr-5.1
